FOXJ1 (forkhead box J1)
Homo sapiens, ChEA3 tissue library, other lower GI

Content: genes co-expressed with the factor in samples of this tissue

Co-expressed genes (300):
HOXB4, CAPS, MSX1, NPDC1, CIMIP1, SLC25A35, CIMAP3, ZMYND10, PLIN5, DLX5, DMKN, SERINC2, TUBB4B, CFAP45, MORN5, ARHGAP8, TEKT1, TPPP3, TEKT2, SAXO4, RSPH1, RHPN1, CFAP53, LRRC46, CITED4,
CFAP90, DNAAF1, DLX6, DYNC2I1, CFAP65, RIBC2, ECI1, MUC1, NHERF2, CFAP144, FAM81B, PIERCE1, CYB561, ENTREP1, CFAP251, DYNLRB2, CETN2, CFAP276, TMEM190, ATP8B3, CUEDC1, HOATZ, DNAI1, ZMYND8, CCDC78,
PSENEN, SPA17, SPOUT1, PRR29, SMIM22, HOXB6, NUDT17, TEKT4, CRIP2, DNALI1, RP11-467J12.4, CCDC24, SH3GLB2, ARFIP2, DNAJB13, CAPSL, PLPP2, PIAS3, CIMIP2B, DENND6B, SYTL1, VWA3A, FHAD1, CFAP126, SVIP,
SYNGR2, SNTN, HID1, WFDC2, MFSD2A, CFAP77, NAPSB, HOXB7, RIIAD1, MAPK15, SPMIP6, LIMS4, DRC3, TUBA4B, FAM174B, ERLN, MAGI1, FOXA2, NEIL1, IFT54, CFAP57, DYDC2, BAIAP3, CIMAP1B, SCAMP4,
UCP2, DRC12, EYA2, ID1, ODAD4, DBNDD1, RIBC1, ELAPOR1, DRC1, CCDC33, CCDC17, CFAP157, CDHR4, DNAI2, SPDEF, RASSF7, IFT27, CHAF1A, LRRC23, BICDL2, ESRP2, SPEF1, RHEX, HOXB8, TMC4,
WDR93, DTX2, PPP1R13L, LARGE2, KDM4B, SERPINA6, HNRNPM, LTO1, CCDC34, TMEM101, MT-ND3, SLC5A10, STXBP2, CCNO, IL18BP, RNASET2, ZRSR2, OVGP1, CFAP100, DYNC2I2, DGLUCY, PORCN, GMPPB, DNAH10, TSNAXIP1,
RAD9A, EPS8L1, CRIP1, LARP1B, TMEM134, SPATA33, IFI27, AL928654.7, SMARCA4, DRC7, KRT8P28, ROPN1L, CCDC174, MTFP1, AP1M2, SPAG8, SRRM1, ARSD, TSTD1, RALY, LRRC71, CD164L2, ORMDL2, CRACR2B, LRG1,
CCDC170, CFAP107, LYPLA2, BRD7, CIMIP6, RP11-231C14.4, MORN2, CDK2AP2, KRTCAP3, WDR38, HOXB5, PHYHD1, MRI1, ARRDC1, LRP5L, CDK11B, CNKSR1, GPAA1P2, C21orf58, C22orf15, CIBAR2, EMX2, DACT2, CSNK1D, AFMID,
WDR90, RSPH9, PAX2, HDHD3, MMACHC, BRICD5, ID3, EBP, LCN12, ATP5IF1, E4F1, PIDD1, ANKRD66, ASRGL1, OSCP1, ERICH1, MAPK9, XAB2, H2AC19, LTBR, TIPE1, CCDC40, CMTM7, PFDN6, HMG20B,
KIF27, HINFP, OFD1, NOXA1, CLPTM1L, LDLRAD1, DNMT1, DHRS7B, COX17, PTMA, HSF4, NEK8, ASPSCR1, OCEL1, SYAP1, ANKRD11, GIGYF2, BUD23, GNAS, TBC1D10B, KLHDC9, DDX27, SYNE4, PCP2, CFAP210,
CIMIP2C, RRAD, GOLGA2, POU5F1B, TMA7, SDF2L1, ANKRD37, ARMC3, MZF1, PPP1R13B, MGST2, NSUN5P2, KIF9, PRR34, RNF8, TSPAN1, HEY2, CFAP298, PPP1R42, CARS2, NFIC, HS6ST1, SLC25A39, SAMD10, PHACTR4,
ATP5ME, WWC1, GATD1, RGL3, S100A11, PRRG2, YJU2B, GUSB, NMT1, MIF, ARHGEF15, SULT2B1, NDUFV3, RFX2, TMEM63A, C1orf35, RUVBL2, C12orf43, CIMIP2A, TMSB10, ZFHX2, NARF, NDUFA7, PPP5D1P, SRGAP3
